microRNA set: GO0045672 positive regulation of osteoclast differentiation
Species: Homo sapiens
Database: miEAA, miRWalk GO mature

microRNAs (34):
- hsa-miR-505-3p
- hsa-miR-146a-5p
- hsa-miR-130a-3p
- hsa-miR-98-5p
- hsa-miR-26a-5p
- hsa-miR-203a-3p
- hsa-miR-21-5p
- hsa-miR-423-5p
- hsa-miR-99b-3p
- hsa-miR-378a-3p
- hsa-miR-15a-5p
- hsa-miR-18a-5p
- hsa-miR-125a-5p
- hsa-miR-409-3p
- hsa-miR-23b-3p
- hsa-miR-19b-3p
- hsa-miR-19a-3p
- hsa-miR-197-3p
- hsa-miR-130b-3p
- hsa-miR-30c-5p
- hsa-miR-26b-5p
- hsa-miR-148b-3p
- hsa-miR-186-5p
- hsa-miR-484
- hsa-miR-29b-3p
- hsa-miR-335-5p
- hsa-miR-193b-3p
- hsa-miR-146b-5p
- hsa-miR-16-5p
- hsa-miR-215-5p
- hsa-miR-340-5p
- hsa-miR-30b-5p
- hsa-miR-15b-5p
- hsa-miR-192-5p
